# REL (REL proto-oncogene, NF-kB subunit) (part 4 of 4)

Organism: Homo sapiens
Source: GTRD 20.06
Method: at least one ChIP-seq meta-cluster of the factor in the promoter, -1000 to +100 bp from the transcription start site

Bound genes, continued:
RNF20, RNF207, RNF213, RNF214, RNF216, RNF220, RNF227, RNF25, RNF26, RNF31, RNF32, RNF32-DT, RNF34, RNF38, RNF4, RNF40, RNF41, RNF43, RNF44, RNF5, RNF6, RNF7, RNFT1, RNFT1-DT, RNFT2,
RNGTT, RNH1, RNMT, RNPC3, RNPC3-DT, RNPEP, RNPS1, RNU1-1, RNU1-119P, RNU1-134P, RNU1-19P, RNU11, RNU12, RNU2-17P, RNU2-2, RNU2-4P, RNU2-51P, RNU2-63P, RNU4-1, RNU4-2, RNU4-38P, RNU4-75P, RNU4ATAC, RNU5A-1, RNU5A-8P,
RNU5B-1, RNU5B-4P, RNU5D-1, RNU5E-1, RNU5E-4P, RNU5E-6P, RNU5F-1, RNU6-1, RNU6-107P, RNU6-1105P, RNU6-1135P, RNU6-1231P, RNU6-1331P, RNU6-2, RNU6-672P, RNU6-6P, RNU6-777P, RNU6-797P, RNU6-839P, RNU6-9, RNU6-92P, RNU6-951P, RNU6ATAC, RNU7-1, RNU7-107P,
RNU7-143P, RNU7-27P, RNU7-60P, RNVU1-14, RNVU1-15, RNVU1-2, RNVU1-21, RNVU1-22, RNVU1-26, RNVU1-27, RNVU1-28, RNVU1-2A, RNVU1-3, RNVU1-31, RNVU1-34, RNVU1-4, RNY1P11, RO60, ROBO1, ROBO3, ROCK1, ROCK2, ROGDI, ROMO1, RORA,
RORA-AS1, RP9, RPA1, RPA2, RPA3, RPAIN, RPAP1, RPAP2, RPAP3, RPE, RPF1, RPGR, RPGRIP1L, RPH3AL, RPIA, RPL10, RPL10A, RPL11, RPL12, RPL13, RPL13A, RPL13P2, RPL14, RPL15, RPL17,
RPL17-C18orf32, RPL17P2, RPL18, RPL18A, RPL18AP10, RPL19, RPL21P2, RPL22, RPL22L1, RPL22P23, RPL22P3, RPL23, RPL23A, RPL23AP5, RPL23AP7, RPL23AP79, RPL24, RPL26, RPL26L1, RPL26L1-AS1, RPL27, RPL27A, RPL28, RPL29, RPL3,
RPL30, RPL31, RPL31P29, RPL32, RPL32P23, RPL32P27, RPL32P3, RPL34, RPL34-DT, RPL35, RPL35A, RPL36, RPL36A, RPL36A-HNRNPH2, RPL37, RPL37A, RPL37A-DT, RPL38, RPL39, RPL39L, RPL4, RPL41, RPL5, RPL5P24, RPL6,
RPL7, RPL7A, RPL7AP60, RPL7L1, RPL7P50, RPL8, RPL9, RPL9P24, RPLP0, RPLP1, RPLP2, RPLP2P4, RPN1, RPN2, RPP21, RPP25L, RPP30, RPP38, RPP38-DT, RPP40, RPPH1, RPRD1A, RPRD1B, RPRD2, RPS10,
RPS10-NUDT3, RPS10P13, RPS11, RPS12, RPS13, RPS13P6, RPS14, RPS15, RPS15A, RPS16, RPS17, RPS18, RPS19, RPS19BP1, RPS2, RPS20, RPS21, RPS21-DT, RPS23, RPS24, RPS25, RPS26, RPS27, RPS27A, RPS27L,
RPS28, RPS29, RPS2P11, RPS2P6, RPS3, RPS3A, RPS3AP18, RPS4X, RPS4XP16, RPS5, RPS6, RPS6KA1, RPS6KA3, RPS6KA4, RPS6KA5, RPS6KB2, RPS6KC1, RPS7, RPS8, RPS9, RPSA, RPSAP31, RPSAP52, RPTOR, RPUSD1,
RPUSD2, RPUSD3, RPUSD4, RRAD, RRAGA, RRAGB, RRAGC, RRAGC-DT, RRAS, RRAS2, RRBP1, RREB1, RRM1, RRM2, RRM2B, RRN3, RRN3P1, RRP1, RRP12, RRP1B, RRP7A, RRP7BP, RRP8, RRP9, RRS1,
RRS1-DT, RSAD1, RSAD2, RSBN1, RSBN1L, RSF1, RSL1D1, RSL24D1, RSPO2, RSPRY1, RSRC1, RSRC2, RSRP1, RSU1, RTCB, RTEL1, RTEL1-TNFRSF6B, RTF1, RTF2, RTKN, RTKN2, RTL10, RTL8A, RTL8C, RTN3,
RTN4, RTN4IP1, RUBCN, RUBCNL, RUFY1, RUFY2, RUFY4, RUMY1, RUMY2, RUNDC1, RUNDC3A, RUNX3, RUSC1, RUSC1-AS1, RUSF1, RUSF1-DT, RUVBL1, RWDD1, RWDD2A, RWDD2B, RWDD3, RWDD3-DT, RWDD4, RXRA, RXRB,
RXYLT1, S100A11, S100A4, S100PBP, S1PR1, S1PR2, S1PR4, SAA1, SAAL1, SAC3D1, SACK1D, SACK1G, SACM1L, SACS, SAE1, SAFB, SAFB2, SAG, SAILR, SALL2, SAMD10, SAMD12, SAMD14, SAMD15, SAMD4A,
SAMD4B, SAMD8, SAMD9, SAMHD1, SAMM50, SAMSN1, SAMTOR, SANBR, SAP130, SAP18, SAP30, SAP30-DT, SAP30BP, SAP30L, SAP30L-AS1, SAPCD2, SAR1A, SAR1B, SARAF, SARM1, SARNP, SARS1, SARS2, SART1, SART3,
SASH3, SASS6, SAT1, SAT1-DT, SAT2, SAV1, SAXO1, SAXO3, SAXO6, SAYSD1, SBDS, SBF1, SBF2-AS1, SBK1, SBNO1, SBNO1-AS1, SBNO2, SC5D, SCAANT1, SCAF1, SCAF11, SCAF4, SCAI, SCAMP1, SCAMP1-AS1,
SCAMP2, SCAMP3, SCAMP4, SCAMP5, SCAND1, SCAP, SCARB1, SCARNA13, SCARNA16, SCARNA17, SCARNA2, SCD, SCFD1, SCFD2, SCLT1, SCLY, SCMH1, SCMH1-DT, SCN4B, SCNN1B, SCNN1G, SCO1, SCO2, SCP2, SCRIB,
SCRN1, SCRN2, SCTR-AS1, SCUBE1, SCYL2, SCYL3, SDAD1, SDAD1P1, SDCBP, SDCBP2, SDCBP2-AS1, SDCCAG8, SDE2, SDF2, SDF2L1, SDF4, SDHA, SDHAF1, SDHAF2, SDHAF3, SDHAF4, SDHAP1, SDHAP3, SDHC, SDHD,
SDK1, SDR39U1, SDR42E1, SEC11A, SEC11C, SEC13, SEC14L1, SEC14L5, SEC16A, SEC22A, SEC22B, SEC22C, SEC23A, SEC23B, SEC23IP, SEC24A, SEC24B, SEC24B-AS1, SEC24D, SEC31A, SEC61A1, SEC61A2, SEC61B, SEC61G, SEC61G-DT,
SEC62, SEC63, SECISBP2, SECISBP2L, SEH1L, SEL1L, SELENOH, SELENOI, SELENOK, SELENOM, SELENOO, SELENOOLP, SELENOS, SELENOT, SELENOW, SELL, SELPLG, SEMA3B, SEMA4A, SEMA4B, SEMA4D, SEMA6A, SEMA7A, SENP2, SENP3,
SENP5, SENP6, SENP7, SENP8, SEPHS1, SEPSECS, SEPTIN1, SEPTIN10, SEPTIN11, SEPTIN2, SEPTIN5, SEPTIN7, SEPTIN7-DT, SEPTIN7P2, SEPTIN7P9, SEPTIN8, SEPTIN9, SERAC1, SERBP1, SERF2, SERGEF, SERHL, SERINC1, SERINC3, SERINC4,
SERINC5, SERP1, SERPINA9, SERPINB8, SERPINB9, SERPINH1, SERPINI1, SERTAD1, SERTAD2, SERTAD3, SERTAD3-AS1, SESN1, SESN2, SESTD1, SET, SETBP1, SETBP1-DT, SETD1A, SETD1B, SETD2, SETD3, SETD4, SETD5, SETD6, SETD9,
SETDB1, SETMAR, SETP11, SEZ6, SF1, SF3A1, SF3A2, SF3A3, SF3B1, SF3B2, SF3B3, SF3B4, SF3B5, SF3B6, SFI1, SFMBT1, SFPQ, SFR1, SFSWAP, SFT2D1, SFT2D2, SFT2D3, SFTA2, SFXN2, SFXN3,
SFXN4, SFXN5, SGCE, SGK1, SGK3, SGMS1, SGO1, SGO2, SGPL1, SGPP2, SGSM2, SGSM3, SGTA, SH2B1, SH2B2, SH2B3, SH2D2A, SH2D3A, SH2D3C, SH2D5, SH2D6, SH2D7, SH3BGR, SH3BGRL, SH3BP2,
SH3BP5, SH3BP5L, SH3GLB1, SH3GLB2, SH3TC1, SHARPIN, SHB, SHBG, SHC1, SHCBP1, SHF, SHFL, SHISA5, SHISA8, SHKBP1, SHLD2, SHMT2, SHOC2, SHPK, SHQ1, SHROOM1, SIAE, SIAH1, SIAH2, SIDT2,
SIGIRR, SIGMAR1, SIK2, SIK3, SIKE1, SIL1, SIN3B, SINHCAF, SIPA1, SIPA1L1, SIPA1L3, SIRAL1, SIRT1, SIRT2, SIRT3, SIRT5, SIRT6, SIRT7, SIVA1, SIX5, SKA1, SKA2, SKAP1, SKAP2, SKI,
SKIC2, SKIC3, SKIC8, SKIDA1, SKIL, SKOR1-AS1, SKP1, SLAIN1, SLAIN2, SLAMF1, SLAMF6, SLAMF7, SLBP, SLC10A3, SLC10A7, SLC11A2, SLC12A2, SLC12A2-DT, SLC12A4, SLC12A5, SLC12A5-AS1, SLC12A6, SLC12A7, SLC12A9, SLC12A9-AS1,
SLC15A3, SLC15A4, SLC16A1, SLC16A13, SLC16A3, SLC16A5, SLC16A6, SLC16A7, SLC16A9, SLC17A5, SLC17A9, SLC18B1, SLC19A1, SLC19A2, SLC1A1, SLC1A3-AS1, SLC1A4, SLC1A5, SLC20A1, SLC20A2, SLC22A23, SLC22A5, SLC23A1, SLC24A1, SLC25A1,
SLC25A10, SLC25A11, SLC25A12, SLC25A13, SLC25A14, SLC25A15, SLC25A17, SLC25A19, SLC25A20, SLC25A22, SLC25A23, SLC25A24, SLC25A25, SLC25A26, SLC25A28, SLC25A3, SLC25A32, SLC25A33, SLC25A35, SLC25A36, SLC25A37, SLC25A38, SLC25A39, SLC25A4, SLC25A42,
SLC25A43, SLC25A44, SLC25A46, SLC25A5, SLC25A5-AS1, SLC25A51, SLC25A6, SLC26A2, SLC26A8, SLC27A1, SLC27A3, SLC28A2-AS1, SLC29A1, SLC29A2, SLC29A3, SLC2A1, SLC2A1-DT, SLC2A11, SLC2A3, SLC2A5, SLC2A6, SLC2A9, SLC2A9-AS1, SLC30A1, SLC30A3,
SLC30A4, SLC30A5, SLC30A6, SLC30A6-DT, SLC30A7, SLC30A9, SLC31A1, SLC33A1, SLC33A2, SLC35A1, SLC35A3, SLC35A4, SLC35A5, SLC35B1, SLC35B2, SLC35B3, SLC35B4, SLC35C1, SLC35D4, SLC35E1, SLC35E2B, SLC35E3, SLC35E4, SLC35F2, SLC35F5,
SLC35F6, SLC35G1, SLC35G2, SLC35H1, SLC36A1, SLC36A4, SLC37A1, SLC37A2, SLC37A3, SLC37A4, SLC38A1, SLC38A10, SLC38A12, SLC38A2, SLC38A2-AS1, SLC38A4-AS1, SLC38A7, SLC38A9, SLC39A1, SLC39A10, SLC39A11, SLC39A13, SLC39A14, SLC39A3, SLC39A4,
SLC39A6, SLC39A7, SLC39A9, SLC3A2, SLC41A1, SLC41A3, SLC41A3-AS1, SLC43A1, SLC43A2, SLC43A3, SLC44A1, SLC44A2, SLC45A4, SLC46A1, SLC48A1, SLC49A4, SLC4A11, SLC4A1AP, SLC4A2, SLC4A5, SLC4A7, SLC4A8, SLC4A8-AS1, SLC50A1, SLC52A2,
SLC5A3, SLC5A6, SLC60A1, SLC60A2, SLC60A2-DT, SLC66A1, SLC66A2, SLC66A3, SLC67A1, SLC67A2, SLC68A1, SLC6A6, SLC71A1, SLC71A2, SLC71A3P, SLC75A1, SLC7A1, SLC7A11, SLC7A5P1, SLC7A6, SLC7A6OS, SLC7A7, SLC8A3, SLC8B1, SLC9A1,
SLC9A3-OT1, SLC9A8, SLC9A9, SLC9D1, SLCO2B1, SLCO4A1, SLCO5A1, SLCO5A1-AS1, SLF1, SLF2, SLFN11, SLFN12, SLFN12L, SLFN13, SLIRP, SLIRP-OT1, SLK, SLMAP, SLTM, SLU7, SLX4, SLX4IP, SMAD2, SMAD3, SMAD4,
SMAD5, SMAD6, SMAD7, SMAP2, SMARCA2, SMARCA4, SMARCAD1, SMARCAD1-DT, SMARCAL1, SMARCB1, SMARCC1, SMARCC2, SMARCD1, SMARCD2, SMARCE1, SMC1A, SMC2, SMC3, SMC4, SMC6, SMCHD1, SMCO4, SMCR8, SMDT1, SMG1,
SMG1P1, SMG1P3, SMG1P5, SMG5, SMG6, SMG7, SMG7-AS1, SMG8, SMG9, SMIM1, SMIM10L1, SMIM12, SMIM15, SMIM19, SMIM2-AS1, SMIM20, SMIM26, SMIM29, SMIM29-AS1, SMIM30, SMIM36, SMIM7, SMNDC1, SMPD1, SMPD2,
SMPD4, SMPDL3B, SMS, SMTN, SMU1, SMUG1, SMUG1P1, SMURF1, SMURF2, SMYD4, SMYD5, SNAI1, SNAI3-AS1, SNAP23, SNAP29, SNAP47, SNAPC2, SNAPC3, SNAPC4, SNAPC5, SNAPIN, SND1, SNF8, SNHG1, SNHG10,
SNHG11, SNHG12, SNHG15, SNHG16, SNHG17, SNHG19, SNHG20, SNHG21, SNHG25, SNHG26, SNHG29, SNHG3, SNHG31, SNHG32, SNHG4, SNHG5, SNHG7, SNHG8, SNIP1, SNORA1, SNORA13, SNORA14B, SNORA16A, SNORA21, SNORA24,
SNORA26, SNORA32, SNORA44, SNORA48, SNORA50C, SNORA57, SNORA61, SNORA64, SNORA70, SNORA71E, SNORA73B, SNORA78, SNORA7A, SNORA84, SNORA9, SNORD101, SNORD104, SNORD12, SNORD12B, SNORD12C, SNORD13, SNORD15A, SNORD1C, SNORD2, SNORD22,
SNORD24, SNORD25, SNORD26, SNORD27, SNORD28, SNORD33, SNORD34, SNORD35A, SNORD42B, SNORD43, SNORD45C, SNORD46, SNORD48, SNORD49A, SNORD50B, SNORD52, SNORD54, SNORD55, SNORD58A, SNORD58B, SNORD59A, SNORD6, SNORD60, SNORD84, SNORD88C,
SNORD95, SNRK, SNRNP200, SNRNP25, SNRNP27, SNRNP48, SNRNP70, SNRPA, SNRPA1, SNRPA1-DT, SNRPB, SNRPC, SNRPD1, SNRPD2, SNRPD3, SNRPE, SNRPF, SNRPF-DT, SNRPG, SNRPN, SNTB2, SNTG2, SNU13, SNUPN, SNURF,
SNW1, SNX1, SNX10, SNX11, SNX12, SNX13, SNX14, SNX15, SNX16, SNX17, SNX19, SNX20, SNX22, SNX24, SNX25, SNX27, SNX3, SNX30, SNX30-DT, SNX32, SNX33, SNX4, SNX5, SNX6, SNX8,
SOAT2, SOBP, SOCS1, SOCS2, SOCS2-AS1, SOCS4, SOCS5, SOCS7, SOD1, SOD2, SON, SORBS2-AS1, SORD, SORL1, SORL1-AS1, SORT1, SOS1, SOS2, SOWAHC, SOX12, SOX2-OT, SOX6, SOX9, SOX9-AS1, SP1,
SP100, SP110, SP140, SP140L, SP2, SP3, SP4, SP7, SPA17, SPACA6, SPACA9, SPAG1, SPAG16, SPAG4, SPAG5, SPAG8, SPARC, SPAST, SPATA1, SPATA13, SPATA17, SPATA2, SPATA20, SPATA24, SPATA2L,
SPATA32, SPATA33, SPATA7, SPATC1, SPATC1L, SPATS2, SPC24, SPCS1, SPCS2, SPCS3, SPCS3-AS1, SPDL1, SPECC1, SPECC1L, SPECC1L-ADORA2A, SPEG, SPG11, SPG21, SPHK1, SPHK2, SPI1, SPIB, SPIDR, SPIN1, SPINDOC,
SPINT2, SPMIP3, SPMIP4, SPMIP6, SPN, SPNS1, SPOCD1, SPON2, SPOP, SPOPL, SPOUT1, SPPL2A, SPPL2B, SPPL3, SPRED1, SPRING1, SPRTN, SPRY1, SPRY4, SPRYD4, SPRYD7, SPSB1, SPSB3, SPTAN1, SPTB,
SPTBN4, SPTLC1, SPTLC2, SPTY2D1, SQSTM1, SRA1, SRBD1, SRC, SRCAP, SRCAP-AS1, SRCIN1, SRD5A1, SRD5A3, SREBF1, SREBF2, SREK1, SRF, SRFBP1, SRGAP1, SRGAP2, SRGAP2C, SRGAP3, SRGN, SRI, SRM,
SRP14, SRP14-DT, SRP19, SRP54, SRP68, SRP72, SRP9, SRPK2, SRPRA, SRR, SRRD, SRRM1, SRRM2, SRRM2-AS1, SRRM5, SRRT, SRSF1, SRSF10, SRSF11, SRSF2, SRSF3, SRSF4, SRSF5, SRSF6, SRSF7,
SRSF8, SRSF9, SRXN1, SS18, SS18L1, SS18L2, SSB, SSBP1, SSBP3, SSBP4, SSC4D, SSH2, SSNA1, SSPN-AS1, SSR1, SSR2, SSR3, SSR4, SSRP1, SSU72, SSU72-AS1, SSUH2, SSX2IP, ST13, ST20,
ST20-MTHFS, ST3GAL1, ST3GAL2, ST3GAL3, ST3GAL4, ST3GAL5, ST3GAL6, ST6GAL1, ST6GALNAC4, ST6GALNAC6, ST7-AS1, ST7-OT4, ST7L, ST8SIA4, ST8SIA5, STAG1, STAG1-DT, STAG2, STAG3, STAG3L4, STAG3L5P, STAM, STAM-DT, STAM2, STAMBP,
STAP1, STAP2, STARD10, STARD13, STARD3, STARD4, STARD4-AS1, STARD5, STARD7, STARD9, STAT1, STAT2, STAT3, STAT4, STAT5A, STAT5B, STAT6, STAU1, STAU2, STC2, STEAP3, STEEP1, STIL, STIM1, STIM2,
STIP1, STK10, STK11, STK11IP, STK16, STK17A, STK17B, STK25, STK26, STK3, STK32C, STK33, STK35, STK36, STK38, STK38L, STK4, STK4-DT, STK40, STMN1, STMN3, STMP1, STN1, STOM, STOML2,
STOX1, STPG1, STPG2, STRADA, STRADB, STRAP, STRBP, STRIP1, STRIP2, STRN, STRN3, STT3A, STT3A-AS1, STT3B, STX11, STX12, STX16, STX16-NPEPL1, STX17, STX18, STX18-AS1, STX1B, STX3, STX4, STX5-DT,
STX6, STXBP1, STXBP2, STXBP3, STXBP4, STXBP5, STXBP5-AS1, STYK1, STYX, STYXL1, SUB1, SUCLG1, SUCLG2, SUCLG2-DT, SUCO, SUFU, SUGP1, SUGP2, SUGT1, SUGT1-DT, SUGT1P1, SUGT1P3, SULT1A1, SULT2B1, SULT6B1,
SUMF2, SUMO1, SUMO2, SUMO2P19, SUMO3, SUN2, SUOX, SUPT16H, SUPT5H, SUPT6H, SUPT7L, SUPV3L1, SURF1, SURF2, SURF6, SUV39H1, SUV39H2, SUZ12, SVBP, SVIL, SVIP, SWAP70, SWI5, SWT1, SYAP1,
SYBU, SYCE2, SYCE3, SYCP2L, SYF2, SYK, SYMPK, SYNCRIP, SYNE1, SYNE2, SYNE3-AS1, SYNGR1, SYNGR2, SYNGR3, SYNGR4, SYNJ2BP, SYNJ2BP-COX16, SYNPO, SYNPO2, SYNRG, SYP, SYPL1, SYS1, SYS1-DBNDD2, SYT17,
SYT5, SYT7, SYT9-AS1, SYTL1, SYTL3, SYVN1, SZRD1, SZT2, TAB1, TAB2, TACC1, TACO1, TACSTD2, TADA2A, TADA3, TAF1, TAF10, TAF11, TAF12, TAF13, TAF15, TAF1A, TAF1A-AS1, TAF1B, TAF1D,
TAF2, TAF3, TAF4, TAF4B, TAF5, TAF6, TAF6L, TAF7, TAF8, TAF9, TAF9B, TAFA2, TAFAZZIN, TAGAP, TAGLN2, TALDO1, TAMALIN, TAMM41, TANC1, TANGO2, TANGO6, TANK, TAOK1, TAOK3, TAPBP,
TAPBPL, TARBP1, TARBP2, TARDBP, TARS1, TARS2, TARS3, TAS1R1, TASL, TASOR, TASOR2, TASP1, TAT-AS1, TATDN1, TATDN2, TATDN3, TAX1BP1, TAX1BP1-AS1, TBC1D1, TBC1D10A, TBC1D10B, TBC1D12, TBC1D13, TBC1D14, TBC1D15,
TBC1D16, TBC1D17, TBC1D19, TBC1D2, TBC1D22A, TBC1D22B, TBC1D23, TBC1D24, TBC1D25, TBC1D2B, TBC1D31, TBC1D5, TBC1D8, TBC1D8-AS1, TBC1D8B, TBCA, TBCB, TBCC, TBCCD1, TBCD, TBCEL, TBCK, TBILA, TBK1, TBKBP1,
TBL1X, TBL1XR1, TBL2, TBL3, TBP, TBPL1, TBX1, TBX21, TBX6, TCAF1, TCAIM, TCAM1P, TCEA1, TCEA2, TCEAL8, TCEANC, TCERG1, TCF12, TCF19, TCF25, TCF3, TCF4, TCF7, TCHP, TCL1A,
TCN2, TCP1, TCP11L1, TCP11L2, TCTA, TCTN1, TDG, TDP1, TDP2, TDRD3, TDRD7, TDRKH, TDRKH-AS1, TEAD1, TEC, TECPR1, TECPR2, TECR, TEDC1, TEDC2, TEDC2-AS1, TEF, TELO2, Telomerase-vert, TENT2,
TENT4A, TENT4B, TENT5A, TENT5C-DT, TEPSIN, TERC, TERF1, TERF2, TES, TESC, TESK2, TESPA1, TET2, TET3, TEX10, TEX14, TEX19, TEX2, TEX22, TEX261, TEX264, TEX30, TEX9, TFAM, TFAP2A,
TFAP2E-AS1, TFAP4, TFB1M, TFB2M, TFCP2, TFDP1, TFDP2, TFE3, TFEB, TFG, TFPI, TFPI2, TFPT, TFR2, TFRC, TG, TGDS, TGFB1, TGFB3, TGFBR3, TGIF1, TGIF2, TGIF2-RAB5IF, TGM5, TGOLN2,
TGS1, TH2LCRR, THADA, THAP1, THAP10, THAP11, THAP2, THAP3, THAP3P1, THAP4, THAP5, THAP7, THAP7-AS1, THAP8, THAP9, THAP9-AS1, THBS4, THEM4, THEM6, THEMIS2, THG1L, THOC1, THOC2, THOC3, THOC6,
THOC7, THRAP3, THSD4, THTPA, THUMPD1, THUMPD2, THUMPD3, THUMPD3-AS1, THY1, THYN1, TIA1, TIAL1, TIAM1, TIAM1-AS1, TICAM1, TICAM2, TICRR, TIFA, TIGAR, TIGD1, TIGD2, TIGD4, TIGD5, TIGD6, TIGD7,
TIMCC, TIMELESS, TIMM10, TIMM13, TIMM17A, TIMM17B, TIMM21, TIMM22, TIMM23, TIMM23B, TIMM29, TIMM44, TIMM8A, TIMM8B, TIMM9, TIMMDC1, TINF2, TIPARP, TIPE1, TIPE2, TIPIN, TIPRL, TIRAP, TIRAP-AS1, TJAP1,
TJP2, TJP3, TK1, TK2, TKFC, TLCD1, TLCD3A, TLCD3B, TLE1, TLE1-DT, TLE3, TLE4, TLK1, TLK2, TLN2, TLNRD1, TLR1, TLR10, TLR6, TM2D1, TM2D2, TM2D3, TM4SF19-AS1, TM7SF2, TM7SF3,
TM9SF2, TM9SF4, TMA16, TMBIM1, TMBIM4, TMBIM6, TMC6, TMCC1, TMCC1-DT, TMCO1, TMCO4, TMCO6, TMED1, TMED10, TMED5, TMED7, TMED7-TICAM2, TMED9, TMEM101, TMEM102, TMEM106A, TMEM106B, TMEM106C, TMEM109-DT, TMEM11,
TMEM11-DT, TMEM116, TMEM120A, TMEM120B, TMEM121, TMEM123, TMEM123-DT, TMEM126B, TMEM127, TMEM128, TMEM131, TMEM131L, TMEM134, TMEM135, TMEM138, TMEM140, TMEM141, TMEM143, TMEM14A, TMEM14B, TMEM14B-DT, TMEM14C, TMEM154, TMEM158, TMEM160,
TMEM161A, TMEM161B, TMEM161B-DT, TMEM164, TMEM165, TMEM167A, TMEM167B, TMEM167B-DT, TMEM168, TMEM169, TMEM170A, TMEM175, TMEM179B, TMEM18, TMEM18-DT, TMEM182, TMEM183A, TMEM184B, TMEM184C, TMEM185A, TMEM185B, TMEM186, TMEM187, TMEM191A, TMEM191C,
TMEM192, TMEM198, TMEM203, TMEM205, TMEM214, TMEM216, TMEM217, TMEM219, TMEM222, TMEM230, TMEM231, TMEM232, TMEM240, TMEM242, TMEM243, TMEM248, TMEM250, TMEM254, TMEM256, TMEM258, TMEM259, TMEM260, TMEM263, TMEM263-DT, TMEM266,
TMEM267, TMEM268, TMEM273, TMEM274P, TMEM30A-DT, TMEM33, TMEM35B, TMEM37, TMEM38A, TMEM39A, TMEM39B, TMEM41A, TMEM41B, TMEM42, TMEM43, TMEM45A, TMEM50A, TMEM50B, TMEM52, TMEM53, TMEM54, TMEM60, TMEM62, TMEM63A, TMEM63B,
TMEM64, TMEM65, TMEM68, TMEM70, TMEM74, TMEM79, TMEM80, TMEM87A, TMEM87B, TMEM9, TMEM91, TMEM94, TMEM97, TMEM9B, TMF1, TMLHE, TMOD1, TMOD3, TMPO, TMPO-AS1, TMPOP2, TMPPE, TMSB10, TMSB4X, TMT1A,
TMTC1, TMTC2, TMTC3, TMTC4, TMX1, TMX2, TMX2-CTNND1, TMX3, TMX4, TNC, TNF, TNFAIP1, TNFAIP2, TNFAIP3, TNFAIP8, TNFRSF10A, TNFRSF10A-DT, TNFRSF10B, TNFRSF10C, TNFRSF10D, TNFRSF12A, TNFRSF13B, TNFRSF13C, TNFRSF14, TNFRSF17,
TNFRSF18, TNFRSF19, TNFRSF1A, TNFRSF1B, TNFRSF21, TNFRSF6B, TNFRSF9, TNFSF10, TNFSF13, TNFSF13B, TNFSF14, TNFSF4, TNFSF9, TNIK, TNIP1, TNIP2, TNK2, TNKS, TNKS2, TNKS2-DT, TNPO1, TNPO2, TNPO3, TNRC6B, TNRC6C,
TNS3, TOB1, TOB1-AS1, TOB2, TOE1, TOLLIP, TOLLIP-DT, TOM1, TOM1L2, TOMM20, TOMM20L, TOMM22, TOMM34, TOMM40L, TOMM5, TOMM7, TOMM70, TONSL, TOP1, TOP1MT, TOP2A, TOP2B, TOP3A, TOP3B, TOP6BL,
TOPBP1, TOPORS, TOR1A, TOR1AIP1, TOR1AIP2, TOR1B, TOR3A, TOR4A, TP53, TP53BP1, TP53BP2, TP53I11, TP53I3, TP53INP1, TP53INP2, TP53RK, TP53TG1, TP63, TPBG, TPCN1, TPCN2, TPD52, TPD52L2, TPGS1, TPGS2,
TPI1, TPI1P2, TPK1, TPM2, TPM3, TPM3P9, TPM4, TPMT, TPP1, TPP2, TPR, TPRA1, TPRG1L, TPRKB, TPRN, TPST1, TPST2, TPT1, TRA2A, TRA2B, TRABD, TRABD-AS1, TRADD, TRAF2, TRAF3,
TRAF3IP2, TRAF3IP2-AS1, TRAF3IP3, TRAF4, TRAF6, TRAF7, TRAFD1, TRAIP, TRAJ11, TRAJ12, TRAJ22, TRAJ26, TRAJ27, TRAJ28, TRAJ32, TRAJ35, TRAJ48, TRAJ59, TRAJ60, TRAK1, TRAK2, TRAM1, TRAM2, TRAM2-AS1, TRAP1,
TRAPPC1, TRAPPC10, TRAPPC11, TRAPPC12, TRAPPC14, TRAPPC2, TRAPPC2B, TRAPPC2L, TRAPPC3, TRAPPC4, TRAPPC5, TRAPPC6B, TRAPPC8, TRAPPC9, TRBJ2-6, TRBJ2-7, TRCR1, TRD-AS1, TRDD3, TRDMT1, TRERF1, TREX1, TREX2, TRGV1, TRGV5,
TRGV5P, TRGV7, TRIAP1, TRIB1, TRIB2, TRIB3, TRIM11, TRIM13, TRIM14, TRIM2, TRIM21, TRIM22, TRIM24, TRIM25, TRIM26, TRIM27, TRIM28, TRIM31, TRIM32, TRIM33, TRIM35, TRIM36, TRIM37, TRIM39, TRIM4,
TRIM41, TRIM44, TRIM45, TRIM46, TRIM5, TRIM52, TRIM54, TRIM56, TRIM62, TRIM65, TRIM68, TRIM69, TRIM7, TRIO, TRIOBP, TRIP10, TRIP11, TRIP12, TRIP13, TRIP4, TRIP6, TRIQK, TRIR, TRMT10A, TRMT10B,
TRMT10C, TRMT11, TRMT112, TRMT13, TRMT1L, TRMT2A, TRMT44, TRMT6, TRMT61A, TRMT61B, TRMU, TRNP1, TRNT1, TROAP, TRPC4AP, TRPC6P5, TRPM7, TRPT1, TRPV3, TRRAP, TRUB1, TSACC, TSC1, TSC2, TSC22D1,
TSC22D1-AS1, TSC22D3, TSC22D4, TSEN15, TSEN2, TSEN34, TSEN54, TSG101, TSGA10, TSHZ1, TSLIG1, TSLIG2, TSLIG3C, TSN, TSNARE1, TSNAX, TSNAX-DISC1, TSNAX-DT, TSNAXIP1, TSPAN10, TSPAN12, TSPAN15, TSPAN17, TSPAN18, TSPAN19,
TSPAN31, TSPAN33, TSPAN4, TSPAN9, TSPEAR-AS1, TSPO, TSPOAP1-AS1, TSPYL1, TSPYL2, TSR1, TSR2, TSR3, TSSC4, TSSK3, TSSK6, TST, TSTD1, TSTD2, TSTD3, TTBK1, TTC1, TTC12, TTC14, TTC14-DT, TTC17,
TTC21A, TTC21B, TTC22, TTC23, TTC23L, TTC27, TTC28-AS1, TTC3, TTC32, TTC38, TTC39A, TTC39C, TTC4, TTC41P, TTC7A, TTC8, TTC9, TTC9-DT, TTC9C, TTF1, TTF2, TTI1, TTI2, TTK, TTL,
TTLL1, TTLL11, TTLL12, TTLL3, TTLL4, TTLL5, TTLL9, TTPAL, TTYH3, TUBA1A, TUBA1B, TUBA1C, TUBA4A, TUBB, TUBB4B, TUBB8P1, TUBD1, TUBE1, TUBG1, TUBG2, TUBGCP2, TUBGCP3, TUBGCP4, TUBGCP5, TUBGCP6,
TUFM, TULP3, TULP4, TUSC2, TUT1, TUT4, TUT7, TVP23A, TVP23B, TVP23C, TVP23C-CDRT4, TWF1, TWF2, TWF2-DT, TWSG1, TWSG1-DT, TXLNA, TXLNB, TXLNG, TXN, TXN2, TXNDC11, TXNDC12, TXNDC15, TXNDC16,
TXNDC17, TXNDC5, TXNDC9, TXNIP, TXNL1, TXNL4A, TXNL4B, TXNRD1, TXNRD2, TYK2, TYMP, TYMS, TYSND1, TYW1, TYW2, TYW3, TYW5, TZMP1, U2AF1L4, U2AF2, U2SURP, U2SURP-AS1, U62631.1, UACA, UAP1L1,
UBA1, UBA2, UBA3, UBA5, UBA52, UBA6, UBA6-DT, UBA7, UBAC1, UBAC2, UBAC2-AS1, UBALD1, UBALD2, UBAP1, UBAP2, UBAP2L, UBASH3B, UBB, UBC, UBE2A, UBE2B, UBE2C, UBE2D1, UBE2D3, UBE2D4,
UBE2E1, UBE2E2, UBE2E2-DT, UBE2F, UBE2G2, UBE2H, UBE2I, UBE2J1, UBE2K, UBE2L3, UBE2L5, UBE2L6, UBE2N, UBE2O, UBE2Q1, UBE2Q2, UBE2Q2P13, UBE2Q2P2, UBE2R2, UBE2S, UBE2T, UBE2V1, UBE2V2, UBE2W, UBE2Z,
UBE3A, UBE3B, UBE3C, UBE4A, UBE4B, UBFD1, UBIAD1, UBL3, UBL5, UBL7, UBL7-DT, UBN1, UBN2, UBOX5, UBP1, UBQLN1, UBQLN1-AS1, UBQLN2, UBQLN4, UBR1, UBR4, UBR5, UBR7, UBTD1, UBTF,
UBXN1, UBXN11, UBXN2A, UBXN2B, UBXN4, UBXN6, UBXN7, UBXN8, UCHL1-DT, UCHL3, UCHL5, UCK2, UCKL1, UCP2, UEVLD, UFC1, UFD1, UFD1-AS1, UFL1, UFM1, UFSP1, UFSP2, UGDH, UGDH-AS1, UGGT1,
UGGT2, UGP2, UGT8, UHMK1, UHRF1, UHRF2, UIMC1, ULK3, ULK4, UMAD1, UMODL1, UMPS, UNC119, UNC119B, UNC45A, UNC50, UNC79, UNC93B1, UNG, UNKL, UNKL-AS1, UPF1, UPF2, UPF3A, UPK3A,
UPP1, UPP2, UQCC2, UQCC3, UQCC5, UQCC6, UQCR10, UQCR11, UQCRB, UQCRC1, UQCRC2, UQCRFS1-DT, UQCRH, UQCRQ, URB1, URGCP, URGCP-MRPS24, URM1, UROD, UROS, USB1, USF1, USF2, USF3, USHBP1,
USO1, USP1, USP10, USP11, USP12, USP14, USP15, USP16, USP19, USP2, USP2-AS1, USP20, USP21, USP22, USP24, USP27X, USP27X-DT, USP28, USP3, USP3-AS1, USP30, USP32, USP34, USP34-DT, USP35,
USP36, USP37, USP39, USP40, USP42, USP45, USP46, USP46-DT, USP47, USP48, USP49, USP5, USP53, USP54, USP6NL, USP7, USP7-AS1, USP8, USP9X, USPL1, UST, UTP11, UTP15, UTP18, UTP20,
UTP23, UTP4, UTP6, UTS2B, UVRAG, UVSSA, UXS1, UXT, UXT-AS1, VAC14, VAMP1, VAMP2, VAMP3, VAMP7, VAMP8, VANGL2, VAPA, VAPB, VARS1, VARS2, VASH2, VASP, Vault-3, VAV2, VCAM1,
VCF1, VCF2, VCL, VCP, VCPIP1, VCPKMT, VDAC1, VDAC2, VDAC3, VDR, VEGFA, VEZF1, VGF, VHL, VILL, VIM, VIPAS39, VIRMA, VIRMA-DT, VKORC1, VKORC1L1, VLDLR, VLDLR-AS1, VMA12, VMA21,
VMA22, VMAC, VMP1, VOPP1, VPS11, VPS13A, VPS13A-AS1, VPS13B, VPS13B-DT, VPS13C, VPS13D, VPS16, VPS18, VPS25, VPS26A, VPS26B, VPS26C, VPS28, VPS29, VPS33A, VPS35, VPS36, VPS37A, VPS37B, VPS37C,
VPS37D, VPS39, VPS41, VPS45, VPS4A, VPS4B, VPS50, VPS51, VPS52, VPS72, VPS8, VPS9D1, VPS9D1-AS1, VRK1, VRK2, VRK3, VSIG10, VSIG10L, VSIR, VTA1, VTI1A, VTI1B, VTN, VTRNA1-1, VTRNA1-3,
VTRNA2-1, VWA3B, VWA7, VWA8, VWA8-AS1, WAC, WAPL, WAPL-DT, WARS1, WARS2, WARS2-AS1, WAS, WASF1, WASF2, WASHC2A, WASHC2C, WASHC2FP, WASHC4, WASHC5, WASL, WBP1, WBP11, WBP2, WBP2NL, WBP4,
WDCP, WDFY1, WDFY2, WDFY3, WDFY4, WDHD1, WDPCP, WDR1, WDR11, WDR11-DT, WDR12, WDR13, WDR17, WDR18, WDR20, WDR24, WDR25, WDR26, WDR27, WDR31, WDR33, WDR35, WDR35-DT, WDR36, WDR37,
WDR38, WDR4, WDR41, WDR43, WDR44, WDR45, WDR45B, WDR46, WDR47, WDR48, WDR5, WDR53, WDR53P1, WDR54, WDR59, WDR5B, WDR5B-DT, WDR6, WDR62, WDR7, WDR70, WDR73, WDR74, WDR75, WDR76,
WDR77, WDR81, WDR82, WDR83, WDR83OS, WDR87, WDR89, WDR90, WDR91, WDSUB1, WDTC1, WEE1, WEE2-AS1, WFDC21P, WHAMM, WHR1, WHSC1L2P, WIPF1, WIPF2, WIPI1, WIPI2, WIZ, WNK1, WNK2, WNT1,
WNT10A, WNT11, WRAP53, WRN, WRNIP1, WSB1, WTAP, WWOX, WWP1, WWP2, WWTR1, WWTR1-AS1, XBP1, XIAP, XIST, XKR6, XKR8, XKR9, XNDC1N, XPA, XPC, XPNPEP1, XPNPEP3, XPO1, XPO4,
XPO5, XPO6, XPOT, XPR1, XRCC1, XRCC3, XRCC4, XRCC5, XRCC6, XRN1, XRRA1, XTBD1, XXYLT1, XYLB, XYLT1, XYLT2, YAE1, YAE1-DT, YAF2, YARS1, YARS2, YBEY, YBX1, YBX3, YDJC,
YEATS2, YEATS4, YES1, YIF1A, YIF1B, YIPF1, YIPF2, YIPF3, YIPF6, YIPF7, YJU2, YJU2B, YLPM1, YME1L1, YPEL1, YPEL2, YPEL3, YPEL3-DT, YPEL5, YRDC, YTHDC2, YTHDF1, YTHDF2, YTHDF3, YWHAB,
YWHAE, YWHAG, YWHAH, YWHAQ, YWHAZ, YY1, YY1AP1, Y_RNA, Z82244.2, Z93241.1, Z93930.2, Z94721.1, Z98749.1, Z98752.4, Z99572.1, Z99774.1, ZAR1L, ZBBX, ZBED11, ZBED3, ZBED3-AS1, ZBED5, ZBED5-AS1, ZBED6, ZBED8,
ZBED8L, ZBP1, ZBTB1, ZBTB10, ZBTB11, ZBTB11-AS1, ZBTB14, ZBTB17, ZBTB18, ZBTB21, ZBTB22, ZBTB24, ZBTB25, ZBTB26, ZBTB3, ZBTB32, ZBTB34, ZBTB35, ZBTB37, ZBTB4, ZBTB40, ZBTB41, ZBTB42, ZBTB43, ZBTB45,
ZBTB48, ZBTB5, ZBTB6, ZBTB7A, ZBTB9, ZC2HC1A, ZC2HC1C, ZC3H10, ZC3H11A, ZC3H12A, ZC3H12C, ZC3H12D, ZC3H13, ZC3H14, ZC3H15, ZC3H18, ZC3H3, ZC3H4, ZC3H6, ZC3H7A, ZC3H7B, ZC3HAV1, ZC3HAV1L, ZC3HC1, ZCCHC10,
ZCCHC17, ZCCHC24, ZCCHC4, ZCCHC7, ZCCHC8, ZCCHC9, ZCRB1, ZCWPW1, ZCWPW2, ZDHHC12, ZDHHC13, ZDHHC15, ZDHHC16, ZDHHC17, ZDHHC18, ZDHHC20, ZDHHC21, ZDHHC23, ZDHHC24, ZDHHC3, ZDHHC4, ZDHHC5, ZDHHC6, ZDHHC7, ZDHHC8,
ZEB1, ZEB1-AS1, ZEB2, ZEB2-AS1, ZER1, ZFAND1, ZFAND2A, ZFAND2A-DT, ZFAND2B, ZFAND3, ZFAND3-DT, ZFAND5, ZFAND6, ZFAS1, ZFC3H1, ZFHX2, ZFHX3-AS1, ZFP1, ZFP14, ZFP3-DT, ZFP30, ZFP36, ZFP36L1, ZFP41, ZFP62,
ZFP69, ZFP90, ZFP91, ZFPM1, ZFTRAF1, ZFX-AS1, ZFYVE1, ZFYVE16, ZFYVE19, ZFYVE21, ZFYVE26, ZFYVE27, ZG16B, ZGRF1, ZHX1, ZHX1-C8orf76, ZHX2, ZKSCAN1, ZKSCAN2, ZKSCAN2-DT, ZKSCAN5, ZKSCAN7, ZKSCAN8, ZMAT2, ZMAT3,
ZMAT5, ZMIZ1, ZMIZ1-AS1, ZMIZ2, ZMPSTE24, ZMYM1, ZMYM2, ZMYM3, ZMYM5, ZMYM6, ZMYND11, ZMYND12, ZMYND19, ZMYND8, ZNF10, ZNF100, ZNF106, ZNF107, ZNF121, ZNF132, ZNF133, ZNF134, ZNF138, ZNF14, ZNF140,
ZNF141, ZNF142, ZNF143, ZNF143-AS1, ZNF146, ZNF148, ZNF155, ZNF16, ZNF165, ZNF169, ZNF174, ZNF175, ZNF18, ZNF180, ZNF181, ZNF184, ZNF185, ZNF189, ZNF19, ZNF195, ZNF20, ZNF200, ZNF202, ZNF205, ZNF207,
ZNF211, ZNF213, ZNF213-AS1, ZNF217, ZNF219, ZNF221, ZNF223, ZNF224, ZNF225, ZNF225-AS1, ZNF227, ZNF23, ZNF230, ZNF230-DT, ZNF232, ZNF233, ZNF234, ZNF235, ZNF236-DT, ZNF239, ZNF24, ZNF248, ZNF25-DT, ZNF250, ZNF251,
ZNF252P, ZNF253, ZNF254, ZNF256, ZNF26, ZNF260, ZNF263, ZNF266, ZNF267, ZNF273, ZNF276, ZNF277, ZNF28, ZNF280C, ZNF280D, ZNF281, ZNF282, ZNF283, ZNF284, ZNF286A, ZNF287, ZNF292, ZNF295-AS1, ZNF296, ZNF3,
ZNF304, ZNF316, ZNF317, ZNF318, ZNF319, ZNF320, ZNF321P, ZNF322, ZNF326, ZNF331, ZNF333, ZNF335, ZNF337, ZNF337-AS1, ZNF33A, ZNF33B, ZNF341, ZNF341-AS1, ZNF343, ZNF345, ZNF346, ZNF35, ZNF354B, ZNF362, ZNF367,
ZNF37A, ZNF382, ZNF383, ZNF384, ZNF385A, ZNF385C, ZNF391, ZNF394, ZNF397, ZNF398, ZNF407, ZNF407-AS1, ZNF41, ZNF410, ZNF414, ZNF420, ZNF425, ZNF428, ZNF43, ZNF432, ZNF433, ZNF433-AS1, ZNF436, ZNF436-AS1, ZNF438,
ZNF440, ZNF441, ZNF443, ZNF444, ZNF445, ZNF446, ZNF449, ZNF451, ZNF461, ZNF468, ZNF473, ZNF48, ZNF480, ZNF484, ZNF485, ZNF487, ZNF490, ZNF491, ZNF496, ZNF497, ZNF500, ZNF506, ZNF507, ZNF511, ZNF511-PRAP1,
ZNF512, ZNF513, ZNF514, ZNF517, ZNF518A, ZNF518B, ZNF519, ZNF524, ZNF525, ZNF526, ZNF527, ZNF529, ZNF529-AS1, ZNF530, ZNF532, ZNF543, ZNF544, ZNF546, ZNF547, ZNF548, ZNF552, ZNF554, ZNF555, ZNF557, ZNF559,
ZNF559-ZNF177, ZNF561, ZNF561-AS1, ZNF563, ZNF564, ZNF565, ZNF566, ZNF566-AS1, ZNF567, ZNF569, ZNF57, ZNF570, ZNF574, ZNF575, ZNF576, ZNF580, ZNF581, ZNF584, ZNF585A, ZNF585B, ZNF586, ZNF587, ZNF587B, ZNF589, ZNF592,
ZNF593, ZNF594, ZNF594-DT, ZNF598, ZNF600, ZNF605, ZNF606, ZNF606-AS1, ZNF608, ZNF609, ZNF610, ZNF611, ZNF614, ZNF616, ZNF619, ZNF621, ZNF623, ZNF627, ZNF628, ZNF629, ZNF630, ZNF638, ZNF639, ZNF641, ZNF644,
ZNF646, ZNF649, ZNF652, ZNF652-AS1, ZNF653, ZNF654, ZNF655, ZNF660, ZNF664, ZNF668, ZNF669, ZNF670, ZNF670-ZNF695, ZNF671, ZNF672, ZNF674, ZNF674-AS1, ZNF675, ZNF678, ZNF684, ZNF687, ZNF687-AS1, ZNF688, ZNF689, ZNF69,
ZNF691, ZNF691-DT, ZNF692, ZNF692-DT, ZNF696, ZNF699, ZNF7, ZNF703, ZNF706, ZNF708, ZNF71, ZNF710, ZNF713, ZNF714, ZNF717, ZNF718, ZNF721, ZNF724, ZNF736, ZNF737, ZNF738, ZNF74, ZNF740, ZNF746, ZNF747,
ZNF747-DT, ZNF749, ZNF75A, ZNF75D, ZNF76, ZNF761, ZNF763, ZNF765, ZNF766, ZNF767P, ZNF768, ZNF77, ZNF770, ZNF772, ZNF773, ZNF774, ZNF775, ZNF778, ZNF778-DT, ZNF780A, ZNF780B, ZNF783, ZNF784, ZNF785, ZNF786,
ZNF787, ZNF789, ZNF79, ZNF791, ZNF792, ZNF8, ZNF8-DT, ZNF8-ERVK3-1, ZNF800, ZNF805, ZNF808, ZNF813, ZNF814, ZNF816, ZNF816-ZNF321P, ZNF821, ZNF823, ZNF826P, ZNF827, ZNF83, ZNF836, ZNF837, ZNF839, ZNF84, ZNF84-DT,
ZNF841, ZNF844, ZNF845, ZNF85, ZNF850, ZNF850-DT, ZNF852, ZNF862, ZNF875, ZNF878, ZNF880, ZNF888, ZNF890P, ZNF891, ZNF91, ZNF93, ZNFX1, ZNG1E, ZNHIT1, ZNHIT2, ZNHIT3, ZNHIT6, ZNRD2, ZNRF1, ZP3,
ZPBP, ZPBP2, ZPR1, ZRANB2, ZRANB2-DT, ZRANB3, ZRSR2, ZSCAN12, ZSCAN16, ZSCAN16-AS1, ZSCAN2, ZSCAN20, ZSCAN21, ZSCAN23, ZSCAN25, ZSCAN26, ZSCAN29, ZSCAN31, ZSCAN32, ZSCAN5A, ZSCAN5A-AS1, ZSCAN9, ZSWIM1, ZSWIM3, ZSWIM4,
ZSWIM5, ZSWIM9, ZW10, ZWILCH, ZWINT, ZZEF1, ZZZ3
